# neurodevelopmental disorder with ataxic gait, absent speech, and decreased cortical white matter

Organism: Mus musculus
Source: Alliance of Genome Resources disease annotations
Evidence codes: IEA electronic annotation

An autosomal dominant intellectual developmental disorder characterized by severely delayed psychomotor development apparent from infancy including delayed and difficulty walking, intellectual disability, and absent speech; decreased cortical white matter often with other brain anomalies; and variable additional features including hip dysplasia, tapering fingers, and seizures that has material basis in heterozygous mutation in the RAB11B gene on chromosome 19p13.

Associated genes (1):
- Rab11b (RAB11B, member RAS oncogene family): implicated via orthology, IEA based on RAB11B (Hsa)

Identifier: DOID:0070753
Synonyms: NDAGSCW; RAB11B-RELATED CONDITION
Parent terms: is a autosomal dominant intellectual developmental disorder; is a Leukoencephalopathies
